Gene list: Axonemal outer doublet
Species: Homo sapiens
Database: Enrichr library Jensen COMPARTMENTS
Set type: proteins located in a subcellular compartment
Resource: http://compartments.jensenlab.org/

Genes (31):
AKAP1, ATP11A, CCDC63, CEP104, CLCN1, DGAT2L6, DNAAF1, DNAAF3, DRC2, DRC4, DRC7, DYNC1I2, DYNC2H1, FANCB, GSN, HYDIN, IFT46, INO80, KIF3A, KLC1, PF4, PPP1R7, PTPA, RSPH3, SERPINE2,
TRAF3IP2, TTC21B, TTL, TTLL6, TTLL9, TWIST1
